Organism: Arabidopsis thaliana
Source: Gene Ontology annotations
Aspect: biological process
Evidence codes: IBA biological aspect of ancestor; IEA electronic annotation

Genes annotated directly (4):
- FAS2 (Transducin/WD40 repeat-like superfamily protein): involved in, IEA
- ASF1B (anti- silencing function 1b): involved in, IBA
- FAS1: involved in, IBA
- SGA2 (ASF1 like histone chaperone): involved in, IBA

GO term: DNA replication-dependent chromatin assembly
The formation of nucleosomes on newly synthesized DNA, coupled to strand elongation.
Identifier: GO:0006335
Parent terms: is a chromatin organization
